Organism: Mus musculus
Source: Alliance of Genome Resources disease annotations
Evidence codes: IEA electronic annotation

Associated genes (18):
- Fmr1 (fragile X messenger ribonucleoprotein 1): implicated via orthology, IEA based on Fmr1 (Dme)
- Setd2 (SET domain containing 2): marker via orthology, IEA based on SETD2 (Hsa) | implicated via orthology, IEA based on SETD2 (Hsa)
- Smo (smoothened, frizzled class receptor): marker via orthology, IEA based on SMO (Hsa)
- Mir192 (microRNA 192): marker via orthology, IEA based on MIR192 (Hsa)
- Il7r (interleukin 7 receptor): marker via orthology, IEA based on IL7R (Hsa)
- Fxr2 (FMR1 autosomal homolog 2): implicated via orthology, IEA based on Fmr1 (Dme)
- Nf2 (neurofibromin 2): implicated via orthology, IEA based on NF2 (Hsa)
- Kdm6a (lysine (K)-specific demethylase 6A): marker via orthology, IEA based on KDM6A (Hsa)
- Emx2 (empty spiracles homeobox 2): marker via orthology, IEA based on EMX2 (Hsa)
- Mir200b (microRNA 200b): marker via orthology, IEA based on MIR200B (Hsa)
- Ezh2 (enhancer of zeste 2 polycomb repressive complex 2 subunit): marker via orthology, IEA based on EZH2 (Hsa)
- Slc7a5 (solute carrier family 7 (cationic amino acid transporter, y+ system), member 5): marker via orthology, IEA based on SLC7A5 (Hsa)
- Chrna7 (cholinergic receptor, nicotinic, alpha polypeptide 7): implicated via orthology, IEA based on CHRNA7 (Hsa)
- Fxr1 (FMR1 autosomal homolog 1): implicated via orthology, IEA based on Fmr1 (Dme)
- Mir193a (microRNA 193a): marker via orthology, IEA based on MIR193A (Hsa)
- Mlh1 (mutL homolog 1): marker via orthology, IEA based on MLH1 (Hsa)
- Bap1 (Brca1 associated protein 1): marker via orthology, IEA based on BAP1 (Hsa)
- Ncoa2 (nuclear receptor coactivator 2): marker via orthology, IEA based on NCOA2 (Hsa)

Disease: malignant pleural mesothelioma
A pleural cancer that has material basis in mesothelium cells.
Identifier: DOID:7474
Synonyms: malignant mesothelioma of pleura
Parent terms: is a respiratory system cancer; is a malignant mesothelioma; is a pleural cancer
